Mucoid extracellular matrix accumulation
Homo sapiens, Human Phenotype Ontology gene annotations

An increase of medial mucoid extracellular matrix creating translamellar and/or intralamellar expansions including extracellular pools as noted on an H&E stain and/or a stain to highlight extracellular matrix material (Movat's pentachrome, Alcian blue, etc.).

Identifier: HP:0200146
Synonyms: Cystic medial necrosis of the aorta; MEMA
Parent terms: is a Cystic medial necrosis; is a Medial degeneration

Genes with this phenotype in their diseases (20):
- ACTA2 (actin alpha 2, smooth muscle): Familial thoracic aortic aneurysm and aortic dissection (ORPHA:91387, very frequent)
- EFEMP2 (EGF-like fibulin extracellular matrix protein 2): Familial thoracic aortic aneurysm and aortic dissection (ORPHA:91387, very frequent)
- ELN (elastin): Familial thoracic aortic aneurysm and aortic dissection (ORPHA:91387, very frequent)
- FBN1 (fibrillin 1): Familial thoracic aortic aneurysm and aortic dissection (ORPHA:91387, very frequent)
- FOXE3 (forkhead box E3): Familial thoracic aortic aneurysm and aortic dissection (ORPHA:91387, very frequent)
- HEY2 (hes related family bHLH transcription factor with YRPW motif 2): Familial thoracic aortic aneurysm and aortic dissection (ORPHA:91387, very frequent)
- LOX (lysyl oxidase): Familial thoracic aortic aneurysm and aortic dissection (ORPHA:91387, very frequent)
- MAT2A (methionine adenosyltransferase 2A): Familial thoracic aortic aneurysm and aortic dissection (ORPHA:91387, very frequent)
- MFAP5 (microfibril associated protein 5): Familial thoracic aortic aneurysm and aortic dissection (ORPHA:91387, very frequent)
- MYH11 (myosin heavy chain 11): Familial aortic dissection (ORPHA:229, very frequent); Familial thoracic aortic aneurysm and aortic dissection (ORPHA:91387, very frequent)
- MYLK (myosin light chain kinase): Familial thoracic aortic aneurysm and aortic dissection (ORPHA:91387, very frequent)
- PRKG1 (protein kinase cGMP-dependent 1): Familial thoracic aortic aneurysm and aortic dissection (ORPHA:91387, very frequent)
- SMAD2 (SMAD family member 2): Familial thoracic aortic aneurysm and aortic dissection (ORPHA:91387, very frequent)
- SMAD3 (SMAD family member 3): Familial thoracic aortic aneurysm and aortic dissection (ORPHA:91387, very frequent)
- SMAD4 (SMAD family member 4): Familial thoracic aortic aneurysm and aortic dissection (ORPHA:91387, very frequent)
- TGFB2 (transforming growth factor beta 2): Familial thoracic aortic aneurysm and aortic dissection (ORPHA:91387, very frequent)
- TGFB3 (transforming growth factor beta 3): Familial thoracic aortic aneurysm and aortic dissection (ORPHA:91387, very frequent)
- TGFBR1 (transforming growth factor beta receptor 1): Familial thoracic aortic aneurysm and aortic dissection (ORPHA:91387, very frequent)
- TGFBR2 (transforming growth factor beta receptor 2): Familial thoracic aortic aneurysm and aortic dissection (ORPHA:91387, very frequent)
- THSD4 (thrombospondin type 1 domain containing 4): Familial thoracic aortic aneurysm and aortic dissection (ORPHA:91387, very frequent)
